enteric nervous system development
Homo sapiens, Gene Ontology annotations

The process whose specific outcome is the progression of the enteric nervous system over time, from its formation to the mature structure. The enteric nervous system is composed of two ganglionated neural plexuses in the gut wall which form one of the three major divisions of the autonomic nervous system. The enteric nervous system innervates the gastrointestinal tract, the pancreas, and the gallbladder. It contains sensory neurons, interneurons, and motor neurons. Thus the circuitry can autonomously sense the tension and the chemical environment in the gut and regulate blood vessel tone, motility, secretions, and fluid transport. The system is itself governed by the central nervous system and receives both parasympathetic and sympathetic innervation.

Identifier: GO:0048484
Parent terms: is a system development; is a animal gross anatomical part developmental process; part of autonomic nervous system development
Aspect: biological process
Evidence codes: IBA biological aspect of ancestor; IDA direct assay; IEA electronic annotation; IEP expression pattern; ISS sequence or structural similarity

Genes annotated directly (11):
- SOX10 (SRY-box transcription factor 10): involved in, IBA
- GFAP (glial fibrillary acidic protein): involved in, IDA PMID:26571399
- KIF26A (kinesin family member 26A): involved in, ISS; IEA
- GDNF (glial cell derived neurotrophic factor): involved in, ISS; IEA
- SOX8 (SRY-box transcription factor 8): involved in, ISS; IBA; IEA
- PHACTR4 (phosphatase and actin regulator 4): involved in, ISS; IEA
- EDNRA (endothelin receptor type A): involved in, IEA
- SLC6A4 (solute carrier family 6 member 4): involved in, IEA
- EDNRB (endothelin receptor type B): involved in, IEA; ISS
- PHOX2B (paired like homeobox 2B): involved in, IEP PMID:12640453; IBA; IEA
- FN1 (fibronectin 1): involved in, IDA PMID:26571399
